Phenotype: chemical compound accumulation: decreased ((R)-2-hydroxyglutarate(2-))
Species: Saccharomyces cerevisiae S288C
Database: Saccharomyces Genome Database phenotype annotations
Parent terms: is a chemical compound accumulation: decreased

Genes whose perturbation gives this phenotype (3):
- DLD3 (D-lactate dehydrogenase): overexpression, classical genetics, 50% reduction in basal levels at mid-exponential phase PMID:26774271
- SER3 (phosphoglycerate dehydrogenase SER3): null, classical genetics, 40% decrease in intracellular levels of D-2HG in mid-exponential phase cells PMID:26774271
- SER33 (phosphoglycerate dehydrogenase SER33): null, classical genetics, 40% decrease in intracellular levels of D-2HG in mid-exponential phase cells PMID:26774271
